# multi-pass transmembrane protein insertion into ER membrane

Organism: Schizosaccharomyces pombe
Source: Gene Ontology annotations
Aspect: biological process
Evidence codes: IBA biological aspect of ancestor

A process of protein insertion of multi-pass membrane proteins into the endoplasmic reticulum (ER) membrane. Insertion of multi-pass membrane proteins is mediated by the multi-pass translocon complex and takes place following membrane insertion of the first few transmembrane segments of proteins by the SEC61 complex to promote insertion of subsequent transmembrane regions.

Genes annotated directly (1):
- SPOM_SPBC2G5.01 (Ca(2+) binding protein): involved in, IBA

Identifier: GO:0160063
Parent terms: is a protein insertion into ER membrane
